# Short QT Syndrome 7

Organism: Rattus norvegicus
Source: Rat Genome Database disease ontology annotations
Evidence codes: ISO sequence orthology

A syndrome characterized by a corrected QT interval of 370 ms or less and a J-point to T-peak less than 140 ms. Caused by heterozygous mutation in the SLC4A3 gene on chromosome 2q35.

Genes annotated directly (1):
- Slc4a3 (solute carrier family 4 member 3): ISO from OMIM; ISO from ClinVar PMID:25741868

Identifier: DOID:9004002
Synonyms: SLC4A3-RELATED CONDITION; SQT7
Parent terms: is a short QT syndrome
